Oryctolagus cuniculus: curated Gene Ontology annotations (part 11 of 15)
Source: UniProt-GOA
Evidence codes: EXP inferred from experiment; IC inferred by curator; IDA direct assay; IMP mutant phenotype; IPI physical interaction; ISS sequence or structural similarity; NAS non-traceable author statement; ND no data; TAS traceable author statement

negative regulation of B cell proliferation (biological process, GO:0030889)
- IL10: involved in, ISS

negative regulation of BMP signaling pathway (biological process, GO:0030514)
- TNFAIP6: involved in, ISS
- SORL1: involved in, ISS

negative regulation of CD8-positive, alpha-beta T cell differentiation (biological process, GO:0043377)
- SLC4A2: involved in, ISS

negative regulation of CD8-positive, alpha-beta T cell proliferation (biological process, GO:2000565)
- SLC4A2: involved in, ISS

negative regulation of D-glucose transmembrane transport (biological process, GO:0010829)
- PRKCB: involved in, ISS

negative regulation of DNA strand resection involved in replication fork processing (biological process, GO:0110027)
- DYNLL1: involved in, ISS

negative regulation of DNA-templated transcription (biological process, GO:0045892)
- PPM1F: involved in, ISS
- ZP3: involved in, ISS
- CAPN3: involved in, ISS
- TP53: involved in, ISS
- Q6PVU4: involved in, ISS
- JPH2: involved in, ISS
- CRYAB: involved in, ISS
- AHR: involved in, ISS
- BMP2: involved in, ISS

negative regulation of ERK1 and ERK2 cascade (biological process, GO:0070373)
- FLCN: involved in, ISS
- Q2TIL1: involved in, ISS
- Q2LDA4: involved in, ISS

negative regulation of Fas signaling pathway (biological process, GO:1902045)
- TMBIM1: involved in, ISS

negative regulation of MAP kinase activity (biological process, GO:0043407)
- Q2TIL1: involved in, ISS
- Q2LDA4: involved in, ISS

negative regulation of NLRP3 inflammasome complex assembly (biological process, GO:1900226)
- CSNK1A1: involved in, ISS

negative regulation of Notch signaling pathway (biological process, GO:0045746)
- MMP14: involved in, ISS
- ARRB1 (Beta-arrestin-1): involved in, ISS

negative regulation of Ras protein signal transduction (biological process, GO:0046580)
- FBP1: involved in, ISS

negative regulation of Rho protein signal transduction (biological process, GO:0035024)
- FLCN: involved in, ISS
- MYOC: involved in, ISS

negative regulation of T cell activation (biological process, GO:0050868)
- CTLA4: involved in, ISS

negative regulation of T cell mediated immune response to tumor cell (biological process, GO:0002841)
- AHR: involved in, ISS

negative regulation of T cell migration (biological process, GO:2000405)
- APOD: involved in, ISS

negative regulation of T-helper 2 cell differentiation (biological process, GO:0045629)
- ANXA1: involved in, ISS

negative regulation of TOR signaling (biological process, GO:0032007)
- FLCN: involved in, ISS
- FNIP1: involved in, ISS

negative regulation of TORC1 signaling (biological process, GO:1904262)
- GABARAP: involved in, ISS

negative regulation of TORC2 signaling (biological process, GO:1903940)
- RPS6KB1: involved in, ISS

negative regulation of activation of membrane attack complex (biological process, GO:0001971)
- CLU: involved in, ISS
- CD59: involved in, ISS

negative regulation of activin receptor signaling pathway (biological process, GO:0032926)
- MAGI2: involved in, ISS

negative regulation of adaptive immune response (biological process, GO:0002820)
- ALOX15: involved in, ISS

negative regulation of adenylate cyclase-activating G protein-coupled receptor signaling pathway (biological process, GO:0106072)
- PDE2A: involved in, ISS

negative regulation of amyloid fibril formation (biological process, GO:1905907)
- CLU: involved in, ISS

negative regulation of angiogenesis (biological process, GO:0016525)
- HRG: involved in, IDA PMID:12235005
- SULF1: involved in, ISS
- PTPRM: involved in, ISS
- STAT1: involved in, ISS
- SARS1: involved in, ISS

negative regulation of apoptotic process (biological process, GO:0043066)
- PROC: involved in, ISS
- CAPN3: involved in, ISS
- AHI1: involved in, ISS
- RPS6KB1: involved in, ISS
- HPN: involved in, ISS
- ANG: involved in, ISS
- CLN3: involved in, ISS
- IGF1: involved in, ISS
- VEGFA: involved in, ISS
- MED1: involved in, ISS

negative regulation of apoptotic signaling pathway (biological process, GO:2001234)
- CSNK2A1: involved in, ISS

negative regulation of axon extension (biological process, GO:0030517)
- MT3: involved in, ISS

negative regulation of binding of sperm to zona pellucida (biological process, GO:2000360)
- ZP3: involved in, ISS

negative regulation of blood coagulation (biological process, GO:0030195)
- Thbd (Thrombomodulin): involved in, IDA PMID:17379830

negative regulation of blood pressure (biological process, GO:0045776)
- Q2TIL1: involved in, ISS
- Q2LDA4: involved in, ISS

negative regulation of blood vessel endothelial cell migration (biological process, GO:0043537)
- HRG: involved in, ISS

negative regulation of bone development (biological process, GO:1903011)
- BGLAP: involved in, ISS

negative regulation of bone mineralization (biological process, GO:0030502)
- AHSG: involved in, ISS

negative regulation of branching involved in ureteric bud morphogenesis (biological process, GO:0090191)
- BMP4: involved in, ISS

negative regulation of calcium ion import (biological process, GO:0090281)
- PLN: involved in, IDA PMID:12032137
- SLN: involved in, IDA PMID:12032137

negative regulation of calcium ion import into sarcoplasmic reticulum (biological process, GO:1902081)
- PLN: involved in, ISS; involved in, IDA PMID:12032137
- SLN: involved in, IDA PMID:12032137

negative regulation of canonical NF-kappaB signal transduction (biological process, GO:0043124)
- Q2TIL1: involved in, ISS
- Q2LDA4: involved in, ISS
- PPM1A: involved in, ISS
- STAT1: involved in, ISS

negative regulation of canonical Wnt signaling pathway (biological process, GO:0090090)
- PTPRO: involved in, ISS
- Q28613: involved in, ISS
- Wnt-11: involved in, ISS

negative regulation of cardiac muscle cell differentiation (biological process, GO:2000726)
- BMP2: involved in, ISS

negative regulation of catalytic activity (biological process, GO:0043086)
- TIMP1: involved in, ISS

negative regulation of cell adhesion (biological process, GO:0007162)
- PODXL: involved in, ISS
- HRG: involved in, ISS

negative regulation of cell adhesion mediated by integrin (biological process, GO:0033629)
- HRG: involved in, ISS

negative regulation of cell cycle (biological process, GO:0045786)
- BMP2: involved in, ISS

negative regulation of cell division (biological process, GO:0051782)
- MYC: involved in, ISS

negative regulation of cell growth (biological process, GO:0030308)
- MT3: involved in, ISS
- HRG: involved in, ISS
- Q6T7C3: involved in, ISS
- FBP1: involved in, ISS
- HYAL1: involved in, ISS
- GJA1: involved in, ISS
- TP53: involved in, ISS
- HYAL2: involved in, ISS
- TGFB2: involved in, ISS

negative regulation of cell migration (biological process, GO:0030336)
- MAGI2: involved in, ISS
- Q2TIL1: involved in, ISS
- SULF1: involved in, ISS
- Q2LDA4: involved in, ISS
- DPEP1: involved in, ISS
- DPYSL3: involved in, ISS

negative regulation of cell motility (biological process, GO:2000146)
- NHERF1: involved in, ISS

negative regulation of cell population proliferation (biological process, GO:0008285)
- MAGI2: involved in, ISS
- EIF2AK1: involved in, ISS
- HRG: involved in, ISS
- Q6T7C3: involved in, ISS
- TES: involved in, ISS
- BMP4: involved in, ISS
- TGFB3: involved in, ISS
- TGFB2: involved in, ISS
- BMP2: involved in, ISS

negative regulation of cell proliferation involved in kidney development (biological process, GO:1901723)
- FLCN: involved in, ISS

negative regulation of cell-cell adhesion (biological process, GO:0022408)
- PODXL: involved in, ISS

negative regulation of cell-matrix adhesion (biological process, GO:0001953)
- PADI2: involved in, IDA (has input collagen type II trimer; part of integrin-mediated signaling pathway; has input collagen type IX trimer; part of integrin-mediated signaling pathway) PMID:24823363
- MYOC: involved in, ISS

negative regulation of cell-substrate adhesion (biological process, GO:0010812)
- SPOCK1: involved in, ISS

negative regulation of cellular senescence (biological process, GO:2000773)
- YBX1: involved in, ISS

negative regulation of chondrocyte proliferation (biological process, GO:1902731)
- BMPR1B: involved in, ISS

negative regulation of coagulation (biological process, GO:0050819)
- PROC: involved in, ISS

negative regulation of complement activation (biological process, GO:0045916)
- CLU: involved in, ISS
- CD59: involved in, ISS

negative regulation of complement activation, lectin pathway (biological process, GO:0001869)
- SERPING1: involved in, ISS

negative regulation of complement-dependent cytotoxicity (biological process, GO:1903660)
- CLU: involved in, ISS
- CD59: involved in, ISS

negative regulation of cytokine production (biological process, GO:0001818)
- ATP2B1: involved in, ISS

negative regulation of cytokine production involved in immune response (biological process, GO:0002719)
- IL10: involved in, ISS

negative regulation of cytokine production involved in inflammatory response (biological process, GO:1900016)
- APOD: involved in, ISS

negative regulation of cytokine-mediated signaling pathway (biological process, GO:0001960)
- SORL1: involved in, ISS

negative regulation of cytosolic calcium ion concentration (biological process, GO:0051481)
- ATP2B1: involved in, ISS

negative regulation of delayed rectifier potassium channel activity (biological process, GO:1902260)
- KCNE2: involved in, ISS
- KCNE1: involved in, ISS

negative regulation of dopamine receptor signaling pathway (biological process, GO:0060160)
- PRKCB: involved in, ISS

negative regulation of double-strand break repair via homologous recombination (biological process, GO:2000042)
- CSNK2A1: involved in, ISS

negative regulation of endopeptidase activity (biological process, GO:0010951)
- TIMP1: involved in, ISS

negative regulation of endothelial cell apoptotic process (biological process, GO:2000352)
- RAMP2: involved in, ISS

negative regulation of endothelial cell chemotaxis (biological process, GO:2001027)
- HRG: involved in, ISS

negative regulation of endothelial cell migration (biological process, GO:0010596)
- PTPRM: involved in, ISS

negative regulation of endothelial cell proliferation (biological process, GO:0001937)
- SULF1: involved in, ISS
- PTPRM: involved in, ISS
- STAT1: involved in, ISS
- CAV2: involved in, ISS

negative regulation of eosinophil extravasation (biological process, GO:2000420)
- PTGER4: involved in, ISS

negative regulation of epithelial cell proliferation (biological process, GO:0050680)
- Q6T7C3: involved in, ISS
- HPN: involved in, ISS
- TGFB2: involved in, ISS

negative regulation of epithelial to mesenchymal transition (biological process, GO:0010719)
- HPN: involved in, ISS

negative regulation of exocytosis (biological process, GO:0045920)
- ANXA1: involved in, ISS

negative regulation of extrinsic apoptotic signaling pathway (biological process, GO:2001237)
- AR: acts upstream of, ISS

negative regulation of extrinsic apoptotic signaling pathway via death domain receptors (biological process, GO:1902042)
- TMBIM1: involved in, ISS

negative regulation of fat cell differentiation (biological process, GO:0045599)
- Q2TIL1: involved in, ISS
- Q2LDA4: involved in, ISS

negative regulation of ferroptosis (biological process, GO:0110076)
- FTH1: involved in, ISS
- PSAT1: acts upstream of, ISS

negative regulation of fibroblast growth factor receptor signaling pathway (biological process, GO:0040037)
- SULF1: involved in, ISS

negative regulation of fibroblast migration (biological process, GO:0010764)
- HYAL2: involved in, ISS

negative regulation of focal adhesion assembly (biological process, GO:0051895)
- APOD: involved in, ISS
- CUL5: involved in, ISS

negative regulation of focal adhesion disassembly (biological process, GO:0120184)
- CUL5: involved in, ISS

negative regulation of gene expression (biological process, GO:0010629)
- LOC100348776: involved in, ISS
- CD34: involved in, ISS
- LOC100358571: involved in, ISS

negative regulation of glial cell apoptotic process (biological process, GO:0034351)
- PRKCA: involved in, ISS

negative regulation of glomerular filtration (biological process, GO:0003105)
- Q28613: involved in, IMP PMID:19403647

negative regulation of glomerular mesangial cell proliferation (biological process, GO:0072125)
- BMP4: involved in, ISS

negative regulation of gluconeogenesis (biological process, GO:0045721)
- Q2TIL1: involved in, ISS
- Q2LDA4: involved in, ISS

negative regulation of glycolytic process (biological process, GO:0045820)
- FBP1: involved in, ISS

negative regulation of granulocyte differentiation (biological process, GO:0030853)
- Q2TIL1: involved in, ISS
- Q2LDA4: involved in, ISS

negative regulation of growth (biological process, GO:0045926)
- P11957: involved in, ISS
- P80292: involved in, ISS
- P80291: involved in, ISS
- P18055: involved in, ISS
- P80289: involved in, ISS
- P80290: involved in, ISS

negative regulation of hemoglobin biosynthetic process (biological process, GO:0046986)
- EIF2AK1: involved in, ISS

negative regulation of heterotypic cell-cell adhesion (biological process, GO:0034115)
- Q2TIL1: involved in, ISS
- Q2LDA4: involved in, ISS

negative regulation of hippo signaling (biological process, GO:0035331)
- SLMAP: involved in, ISS
- PPP2CA: involved in, ISS

negative regulation of immature T cell proliferation in thymus (biological process, GO:0033088)
- BMP4: involved in, ISS

negative regulation of inflammatory response (biological process, GO:0050728)
- PROC: involved in, ISS
- Q2TIL1: involved in, ISS
- Q2LDA4: involved in, ISS
- IL10: involved in, ISS
- TYRO3: involved in, ISS
- PTGER4: involved in, ISS

negative regulation of innate immune response (biological process, GO:0045824)
- TYRO3: involved in, ISS

negative regulation of insulin receptor signaling pathway (biological process, GO:0046627)
- PRKCB: involved in, ISS
- RPS6KB1: involved in, ISS

negative regulation of insulin secretion (biological process, GO:0046676)
- KCNB1: involved in, ISS

negative regulation of integrin activation (biological process, GO:0033624)
- PTGER4: involved in, ISS

negative regulation of integrin-mediated signaling pathway (biological process, GO:2001045)
- PADI2: involved in, IDA (has input collagen type II trimer; part of cell-matrix adhesion; has input collagen type IX trimer; part of cell-matrix adhesion) PMID:24823363

negative regulation of interleukin-2 production (biological process, GO:0032703)
- CD34: involved in, ISS

negative regulation of interleukin-6 production (biological process, GO:0032715)
- IL10: involved in, ISS

negative regulation of intrinsic apoptotic signaling pathway in response to DNA damage (biological process, GO:1902230)
- CLU: involved in, ISS

negative regulation of keratinocyte differentiation (biological process, GO:0045617)
- SRSF6: involved in, ISS

negative regulation of keratinocyte proliferation (biological process, GO:0010839)
- MED1: involved in, ISS

negative regulation of lamellipodium assembly (biological process, GO:0010593)
- HRG: involved in, ISS

negative regulation of lipoprotein lipid oxidation (biological process, GO:0060588)
- APOD: involved in, ISS

negative regulation of mRNA splicing, via spliceosome (biological process, GO:0048025)
- SRSF6: involved in, ISS

negative regulation of macrophage cytokine production (biological process, GO:0010936)
- Q6T7C3: involved in, ISS
- TGFB3: involved in, ISS
- TGFB2: involved in, ISS

negative regulation of macrophage derived foam cell differentiation (biological process, GO:0010745)
- Q2TIL1: involved in, ISS
- Q2LDA4: involved in, ISS

negative regulation of macrophage differentiation (biological process, GO:0045650)
- Q2TIL1: involved in, ISS
- Q2LDA4: involved in, ISS

negative regulation of membrane protein ectodomain proteolysis (biological process, GO:0051045)
- IL10: involved in, ISS

negative regulation of mesenchymal cell proliferation involved in ureter development (biological process, GO:0072200)
- BMP4: involved in, ISS

negative regulation of metanephric S-shaped body morphogenesis (biological process, GO:2000005)
- BMP4: involved in, ISS

negative regulation of metanephric comma-shaped body morphogenesis (biological process, GO:2000007)
- BMP4: involved in, ISS

negative regulation of metanephric mesenchymal cell migration (biological process, GO:2000590)
- Q2TIL1: involved in, ISS
- Q2LDA4: involved in, ISS

negative regulation of metanephric nephron tubule epithelial cell differentiation (biological process, GO:0072308)
- STAT1: involved in, ISS

negative regulation of microglial cell mediated cytotoxicity (biological process, GO:1904150)
- CX3CR1: involved in, ISS

negative regulation of microtubule depolymerization (biological process, GO:0007026)
- GAS2L2: involved in, ISS

negative regulation of microtubule polymerization or depolymerization (biological process, GO:0031111)
- FKBP4: involved in, IDA PMID:20133804

negative regulation of mitochondrial depolarization (biological process, GO:0051902)
- ALB: involved in, ISS

negative regulation of mitotic nuclear division (biological process, GO:0045839)
- BMP4: involved in, ISS

negative regulation of monocyte chemotactic protein-1 production (biological process, GO:0071638)
- APOD: involved in, ISS

negative regulation of monocyte differentiation (biological process, GO:0045656)
- MYC: involved in, ISS

negative regulation of myoblast proliferation (biological process, GO:2000818)
- mstn (Growth/differentiation factor 8): involved in, ISS

negative regulation of neuron apoptotic process (biological process, GO:0043524)
- PPARGC1A: involved in, ISS
- MT3: involved in, ISS
- SOD1: involved in, ISS
- CNTF: involved in, IDA PMID:2341413; involved in, IDA PMID:2587985; involved in, ISS
- TYRO3: involved in, ISS
- PRKCG: involved in, ISS

negative regulation of neuron differentiation (biological process, GO:0045665)
- MED1: involved in, ISS

negative regulation of neuron projection development (biological process, GO:0010977)
- SPOCK1: involved in, ISS
- FKBP4: involved in, IDA PMID:20133804
- DPYSL3: involved in, ISS

negative regulation of neutrophil chemotaxis (biological process, GO:0090024)
- TNFAIP6: involved in, ISS

negative regulation of non-canonical NF-kappaB signal transduction (biological process, GO:1901223)
- PPM1A: involved in, ISS

negative regulation of non-canonical inflammasome complex assembly (biological process, GO:0160076)
- OGT: involved in, ISS

negative regulation of oligodendrocyte progenitor proliferation (biological process, GO:0070446)
- CNTF: involved in, ISS

negative regulation of osteoblast differentiation (biological process, GO:0045668)
- TNFAIP6: involved in, ISS

negative regulation of osteoclast differentiation (biological process, GO:0045671)
- LOC100348776: involved in, ISS
- TNFAIP6: involved in, ISS

negative regulation of oxidative stress-induced intrinsic apoptotic signaling pathway (biological process, GO:1902176)
- PPIA: involved in, ISS

negative regulation of oxidoreductase activity (biological process, GO:0051354)
- MT3: involved in, ISS

negative regulation of phagocytosis (biological process, GO:0050765)
- Q2TIL1: involved in, ISS
- Q2LDA4: involved in, ISS

negative regulation of phosphatidylinositol 3-kinase/protein kinase B signal transduction (biological process, GO:0051898)
- MAGI2: involved in, ISS
- FLCN: involved in, ISS
- NHERF1: involved in, ISS
- HYAL2: involved in, ISS
- PPP2CA: involved in, ISS

negative regulation of phosphatidylinositol biosynthetic process (biological process, GO:0010512)
- PDGFA: involved in, ISS

negative regulation of platelet activation (biological process, GO:0010544)
- PDGFA: involved in, ISS

negative regulation of platelet aggregation (biological process, GO:0090331)
- PRKG1: involved in, ISS

negative regulation of platelet-derived growth factor receptor signaling pathway (biological process, GO:0010642)
- Q2TIL1: involved in, ISS
- NHERF1: involved in, ISS
- Q2LDA4: involved in, ISS
- APOD: involved in, ISS

negative regulation of platelet-derived growth factor receptor-alpha signaling pathway (biological process, GO:2000584)
- Q2TIL1: involved in, ISS
- Q2LDA4: involved in, ISS

negative regulation of prostatic bud formation (biological process, GO:0060686)
- SULF1: involved in, ISS

negative regulation of proteasomal protein catabolic process (biological process, GO:1901799)
- PRKCG: involved in, ISS

negative regulation of proteasomal ubiquitin-dependent protein catabolic process (biological process, GO:0032435)
- HSP90AB1: involved in, ISS

negative regulation of protein K48-linked ubiquitination (biological process, GO:0061944)
- PPIA: involved in, ISS

negative regulation of protein binding (biological process, GO:0032091)
- BAX: involved in, ISS

negative regulation of protein glutathionylation (biological process, GO:0010734)
- FXYD1: involved in, ISS

negative regulation of protein import into nucleus (biological process, GO:0042308)
- APOD: involved in, ISS

negative regulation of protein kinase activity (biological process, GO:0006469)
- PPIA: involved in, ISS

negative regulation of protein localization to nucleus (biological process, GO:1900181)
- CTNNA1: involved in, ISS

negative regulation of protein localization to plasma membrane (biological process, GO:1903077)
- TMBIM1: involved in, ISS

negative regulation of protein phosphorylation (biological process, GO:0001933)
- PPIA: involved in, ISS

negative regulation of protein sumoylation (biological process, GO:0033234)
- CAPN3: involved in, ISS

negative regulation of protein ubiquitination (biological process, GO:0031397)
- OGT: involved in, ISS
- PRKCG: involved in, ISS

negative regulation of protein-containing complex assembly (biological process, GO:0031333)
- CLU: involved in, ISS (has output BAK complex)

negative regulation of protein-containing complex disassembly (biological process, GO:0043242)
- SLN: involved in, IDA PMID:12032137

negative regulation of proteolysis (biological process, GO:0045861)
- Thbd: involved in, IDA PMID:17379830

negative regulation of release of cytochrome c from mitochondria (biological process, GO:0090201)
- IGF1: involved in, ISS

negative regulation of satellite cell differentiation (biological process, GO:1902725)
- mstn: involved in, ISS

negative regulation of serotonin secretion (biological process, GO:0014063)
- HTR1B: involved in, ISS

negative regulation of skeletal muscle satellite cell proliferation (biological process, GO:1902723)
- mstn: involved in, ISS

negative regulation of smooth muscle cell apoptotic process (biological process, GO:0034392)
- IGF1: involved in, ISS

negative regulation of smooth muscle cell proliferation (biological process, GO:0048662)
- APOD: involved in, ISS
- ANG: involved in, ISS

negative regulation of smooth muscle cell-matrix adhesion (biological process, GO:2000098)
- APOD: involved in, ISS

negative regulation of stress fiber assembly (biological process, GO:0051497)
- MYOC: involved in, ISS

negative regulation of stress-activated MAPK cascade (biological process, GO:0032873)
- PPIA: involved in, ISS

negative regulation of striated muscle contraction (biological process, GO:0045988)
- ATP2A1: involved in, ISS

negative regulation of synapse maturation (biological process, GO:2000297)
- ARHGEF15: involved in, ISS

negative regulation of synaptic transmission (biological process, GO:0050805)
- Q2TIL1: involved in, ISS
- Q2LDA4: involved in, ISS

negative regulation of thymocyte apoptotic process (biological process, GO:0070244)
- BMP4: involved in, ISS

negative regulation of toll-like receptor signaling pathway (biological process, GO:0034122)
- TYRO3: involved in, ISS

negative regulation of transcription by RNA polymerase II (biological process, GO:0000122)
- SAMD1: involved in, ISS
- PDE2A: involved in, ISS
- FLCN: involved in, ISS
- IMPACT: involved in, ISS
- FNIP1: involved in, ISS
- SARS1: involved in, ISS
- JPH2: involved in, ISS
- BMP2: acts upstream of, ISS
- MED1: involved in, ISS

negative regulation of transcription elongation by RNA polymerase II (biological process, GO:0034244)
- PPP1CA: involved in, ISS

negative regulation of transcription initiation-coupled chromatin remodeling (biological process, GO:0160217)
- SAMD1: involved in, ISS

negative regulation of translation (biological process, GO:0017148)
- SERBP1: involved in, IDA PMID:30355441
- RBM4: involved in, ISS
- YBX1: involved in, ISS
- IFRD2: involved in, IDA PMID:30355441

negative regulation of translation in response to stress (biological process, GO:0032055)
- RBM4: involved in, ISS
- ANG: involved in, ISS

negative regulation of translational initiation (biological process, GO:0045947)
- AGO2: involved in, ISS
- RBM4: involved in, ISS

negative regulation of translational initiation in response to stress (biological process, GO:0032057)
- EIF2S1: involved in, ISS

negative regulation of triglyceride catabolic process (biological process, GO:0010897)
- SORL1: involved in, ISS

negative regulation of tumor necrosis factor production (biological process, GO:0032720)
- Q2TIL1: involved in, ISS
- Q2LDA4: involved in, ISS

negative regulation of tumor necrosis factor-mediated signaling pathway (biological process, GO:0010804)
- Q2TIL1: involved in, ISS
- Q2LDA4: involved in, ISS

negative regulation of vascular associated smooth muscle cell migration (biological process, GO:1904753)
- Q2TIL1: involved in, ISS
- Q2LDA4: involved in, ISS

negative regulation of vascular associated smooth muscle cell proliferation (biological process, GO:1904706)
- Q2TIL1: involved in, ISS
- Q2LDA4: involved in, ISS

negative regulation of vascular endothelial growth factor production (biological process, GO:1904046)
- SARS1: involved in, ISS

negative regulation of vascular endothelial growth factor signaling pathway (biological process, GO:1900747)
- HRG: involved in, ISS

negative regulation of vascular permeability (biological process, GO:0043116)
- PDE2A: involved in, ISS
- RAMP2: involved in, ISS

nephric duct morphogenesis (biological process, GO:0072178)
- Q6PVU4: involved in, ISS

neuroendocrine cell differentiation (biological process, GO:0061101)
- Wnt-11: involved in, ISS

neurofilament cytoskeleton organization (biological process, GO:0060052)
- SOD1: involved in, ISS

neurogenesis (biological process, GO:0022008)
- SPOCK1: involved in, ISS

neuron apoptotic process (biological process, GO:0051402)
- TRPC5: involved in, ISS
- GAPDH: involved in, ISS

neuron cell-cell adhesion (biological process, GO:0007158)
- ICAM5: involved in, ISS

neuron cellular homeostasis (biological process, GO:0070050)
- TYRO3: involved in, ISS

neuron development (biological process, GO:0048666)
- Q6T7C3: involved in, ISS

neuron migration (biological process, GO:0001764)
- SPOCK1: involved in, ISS

neuron projection development (biological process, GO:0031175)
- PTPRM: involved in, ISS
- MYOC: involved in, ISS
- RAB11A: involved in, ISS

neuron projection extension (biological process, GO:1990138)
- ALCAM: involved in, ISS
- IMPACT: involved in, ISS
- BSG: involved in, ISS

neuronal action potential (biological process, GO:0019228)
- KCNA2: involved in, ISS

neuropeptide catabolic process (biological process, GO:0010813)
- G1SQF0: involved in, ISS

neuropeptide signaling pathway (biological process, GO:0007218)
- GNAI1: involved in, IMP (causally upstream of positive regulation of relaxation of smooth muscle) PMID:9843699
- GNAI2: involved in, IMP (causally upstream of positive regulation of relaxation of smooth muscle) PMID:9843699

neutral amino acid transport (biological process, GO:0015804)
- SLC7A8: involved in, IDA PMID:10631289
- SLC7A9: involved in, IDA PMID:10506149
- SLC7A5: involved in, IDA PMID:16125134

neutrophil activation (biological process, GO:0042119)
- IL15: involved in, ISS
- ANXA1: involved in, ISS

neutrophil activation involved in immune response (biological process, GO:0002283)
- DNASE1: involved in, ISS PMID:29191910

neutrophil aggregation (biological process, GO:0070488)
- S100A9: involved in, ISS

neutrophil chemotaxis (biological process, GO:0030593)
- S100A9: involved in, ISS
- PPIA: involved in, ISS
- LOC100348776: involved in, ISS
- Q6T7C3: involved in, ISS
- DPEP1: involved in, ISS
- CXCL8: involved in, ISS
- CXADR: involved in, ISS

neutrophil-mediated killing of gram-negative bacterium (biological process, GO:0070945)
- DAO: involved in, ISS

nitric oxide metabolic process (biological process, GO:0046209)
- SOD3: involved in, ISS

non-canonical Wnt signaling pathway (biological process, GO:0035567)
- MYOC: involved in, ISS

norepinephrine-epinephrine vasoconstriction involved in regulation of systemic arterial blood pressure (biological process, GO:0001994)
- ADRA1A: involved in, ISS

nuclear receptor-mediated steroid hormone signaling pathway (biological process, GO:0030518)
- MED1: involved in, ISS

nucleoside import across plasma membrane (biological process, GO:0180015)
- SLC28A1: involved in, ISS
